Relations of Homo sapiens ZNF19 in curated interaction databases, through Pathway Commons

ZNF19 interacts with AP1M1 (IntAct/BioGRID) [PMID 32296183]; ATPAF2 (IntAct/BioGRID) [PMID 32296183]; BCCIP (IntAct/BioGRID) [PMID 32296183]; BEX2 (IntAct/BioGRID) [PMID 32296183]; CARD9 (IntAct/BioGRID) [PMID 32296183]; CDR2L (IntAct/BioGRID) [PMID 32296183]; CIB3 (IntAct/BioGRID) [PMID 32296183]; CINP (IntAct/BioGRID) [PMID 32296183]; CSNK2B (IntAct/BioGRID) [PMID 32296183]; CTNNA3 (IntAct/BioGRID) [PMID 32296183]; FAM72D (IntAct/BioGRID) [PMID 32296183]; GFAP (IntAct) [PMID 32814053]; HOMER3 (IntAct/BioGRID) [PMID 32296183]; HTT (IntAct) [PMID 32814053]; JPH3 (IntAct) [PMID 32814053]; LMO1 (IntAct/BioGRID) [PMID 32296183]; LMO2 (IntAct/BioGRID) [PMID 32296183]; MAGOHB (IntAct/BioGRID) [PMID 32296183]; NDUFAB1 (IntAct/BioGRID) [PMID 32296183]; NDUFV2 (IntAct) [PMID 32814053]; NUDT22 (IntAct/BioGRID) [PMID 32296183]; RFC5 (IntAct/BioGRID) [PMID 32296183]; SCNM1 (IntAct/BioGRID) [PMID 32296183]; SPANXN2 (IntAct/BioGRID) [PMID 32296183]; STX11 (IntAct/BioGRID) [PMID 32296183].
ZNF19 interacts with TRIM28 (IntAct/BioGRID) [PMID 26186194, 28514442, 33961781]; TRIM39 (IntAct/BioGRID) [PMID 26186194, 28514442, 33961781]; ZNF417 (IntAct/BioGRID) [PMID 32296183].